Organism: Homo sapiens
Source: Enrichr library Rummagene signatures
Set type: gene sets mined from supplementary tables of open-access papers
Resource: https://rummagene.com/

Labelled up (1050):
NOP16, ADAM8, SQLE, CBLL1, YBX1, STAMBPL1, CD276, FLCN, SFSWAP, CORO1B, NDUFA6, MED1, PTCD1, TFAP4, APBB1, ARHGAP23, HMGXB3, MKI67, METAP1, ZC3HAV1, SP2, NOTCH2, FREM2, ZC3H11B, EIF1,
TRIP6, SATB2, NSD2, SPTY2D1, NCS1, SPTLC3, PLSCR1, ST3GAL4, MCM10, DTX2, DDX51, GDE1, BCCIP, SEMA7A, ZNF644, SDF4, UTP18, CDCA8, POC1A, ELL, PSRC1, ARL8A, ZFR, INCENP, TRMT13,
INO80E, SFXN4, WIPF2, ITGA5, LTBP1, LARP1, SRSF2, BACE2, MARK3, CTSV, ASH1L, RASAL2, MAN1B1, TOP3A, CAPRIN1, PSMF1, TRMT1, ZDHHC6, MCMBP, TEX264, ZEB2, LRMDA, HLA-DRB5, CLOCK, UBTF,
RALY, DUSP11, GPS2, MFF, GNPTAB, QSER1, RLF, KIF4A, ADAMTS5, MRPL1, CDH2, DDX21, UTP23, CCDC71L, PRIM2, TNFRSF10D, NDE1, PGLS, DNASE2, DNAJC2, HSD17B12, CAMSAP2, SLC29A3, MLPH, FERMT3,
FAM234B, SIRT1, FASTK, LGALS8, STIM2, CCPG1, MRPL24, DDX24, RETREG1, LRP12, TMEM131, RPL14, P2RX4, WDR91, ATAD3C, MTMR3, SPTLC2, CORO1A, SYTL4, ZNF516, PHC3, RPL26L1, OBI1, PALM2AKAP2, SCARB1,
IRAK1, SORBS2, DDX20, GPATCH4, BRCA2, UBL3, ZNF668, H1-4, LAMP2, MEF2D, HMOX1, H1-10, NOL8, SACS, DNAJB14, NDUFV2, SRRM1, MAZ, PEDS1-UBE2V1, ZNF672, ZNF697, ZYX, HYAL2, DNER, CMSS1,
TPRN, HTRA1, RAB20, TMEM245, STX7, CASP8AP2, CENPQ, SLC26A6, PIGH, YIF1B, SMCR8, PDK1, YAP1, CFAP20, PLPPR2, LENG1, FNBP4, TOP2A, UTP3, SUGP1, MTFR2, STX18, GBA1, CCP110, ORC1,
ANKRD52, MYO1E, SPAG1, NPC1, PTDSS2, NUF2, DDX52, BCL2L13, MMS22L, NDUFB8, PUSL1, POLR1G, RNPC3, CRTC2, CBX8, ASB15, KIF4B, BUB1, MTG2, TONSL, NFIC, SUMF1, GGA2, NDST1, RPL7A,
FAU, RAB18, USP33, CARMIL2, SKI, ITPKA, TYMS, BOP1, BRD9, CHD9, SEMA4C, B4GALT1, JUN, NRIP1, SLC30A1, GORASP1, TRPS1, SCARA3, FHOD3, PITRM1, TACC1, EPG5, TMEM242, RAI1, NCAPD3,
CGGBP1, TCAF1, TAX1BP1, RELA, ATAD3B, CRNKL1, COL1A2, DISP2, SLC16A2, SGPP1, ANKRD27, PQBP1, BROX, NDUFA8, ROMO1, SNX17, FIP1L1, TM9SF3, HERPUD1, CEP290, FUNDC2, ELF2, OSBP2, CIB1, ANKLE2,
ALDH3B1, KAT7, KDM1B, ATP6V1F, ATG9A, SLC25A18, H1-5, POLD3, PPL, FRRS1, CEBPB, SHCBP1, LRIF1, NOTCH3, UBAP2, BMI1, USP54, SLX4, EPHB2, BLK, DHX33, RRM1, DNAJB12, CDC5L, ARID1A,
MDC1, TBC1D13, ACP2, GRN, HNRNPD, DIDO1, DIP2C, RRP8, GABARAPL2, PWWP2B, HSCB, RPS3, LRP11, IFI27, CCDC136, NOL7, SNRNP27, UBE2C, COMMD3-BMI1, SLC5A6, UBE2S, HDHD5, CEP250, NDUFV3, MGAT1,
RRP7BP, MAP3K6, RAB29, REST, MCTP1, PIAS3, EVA1A, NDUFS3, COL16A1, RETREG2, CENPF, RAB36, FBN1, CHD1, DLC1, MCC, CDCA5, PRIM1, ABCG2, IL6ST, LRRFIP1, ARHGAP11A, UBE4B, MRGBP, APOB,
MAN1A2, APBB2, HELLS, DUSP23, STOM, TDRD3, HAS1, NUP88, FAM8A1, USP42, RRN3P2, PKMYT1, LSM14B, HPX, SEPTIN4, ANLN, OVCA2, RPRD2, SCAF11, SLC52A1, SLC49A4, ANKRD26, CIT, TMEM131L, CXXC1,
LMF2, BRCA1, DNAJB2, ELOA, MYDGF, EED, MMP1, UBE2T, SYPL1, QSOX2, DNAJC14, COPZ2, TTYH3, EPS8, CALCOCO2, EP300, ZNF428, FOSL1, CLIP3, HLA-DRB3, SYT11, MELK, ZDHHC8, LAMTOR1, RRP15,
TOPBP1, TSLIG3A, PEDS1, HJURP, CDK5RAP1, WNT7B, RECQL4, WDR76, KDM2A, TTC13, FKRP, SLF2, POM121B, TRIR, FEN1, SMARCD3, OSBPL1A, ISG20L2, EXTL3, SLC61A1, ARHGAP21, DRAP1, PRKAG2, HLA-DRA, METTL9,
SUMF2, MAFG, GPC1, H1-1, NCAPG2, SPAG5, SPRY4, PSEN2, MBD2, CDC6, POLE4, PRC1, CDK1, MFSD1, FAM107B, LAT, TFR2, BAZ1B, ATF7IP, CDK5RAP2, SPG21, TMEM9, APH1B, UGT8, CKLF,
HLA-DRB1, MANBA, POLA2, KIF15, RCL1, SMTN, WDR25, PHF1, PLEKHM1, DPF2, SRRM2, NDC80, VAPB, SAMD1, TMEM62, KIF20B, RFX5, RBM34, PTGES, MPZL1, SEC61A2, DNLZ, SERBP1, FBXO28, SCNM1,
SCAF1, WAC, HK2, UTP11, TERF2, DNMT1, RBM17, GTSE1, AIFM2, MORF4L2, NUFIP1, CEND1, PTK7, EFR3B, SLC20A1, REEP4, FASTKD2, KTI12, ZC3H11A, NUP50, RRM2, UBE2J1, LYAR, CEP41, CEP152,
LSM12, PGAP4, UBAP2L, CLASP2, EAF1, PIP4P2, ZNF579, RRN3, TRIM26, KMT2B, TMBIM6, INTS14, BCL2L2, PHF3, LACTB2, ATF2, UQCC1, PHACTR4, NHEJ1, JUNB, BANP, IFI27L2, COQ10B, LIFR, CSF1,
CSTF2T, CNIH3, ZNF574, EXTL2, B3GNT9, ZNF592, KIF18A, CENPP, MFSD12, PRPF18, GEM, ISY1-RAB43, TMEM106B, LMBRD2, CDC42SE2, KEAP1, GXYLT1, GATAD2B, CTSK, NCOA5, DDX56, TGFBR2, PPP2R5D, JMJD1C, VGF,
CFAP97, ATP5ME, GMEB2, NPM3, PHRF1, PPIP5K2, AAMP, GABPA, TAF3, PLA2G15, BAIAP2, MRPL23, HCFC2, MSL2, CLPTM1L, SLC6A15, POLDIP3, LRRC8E, RAP2A, KAT6B, KDM5B, VPS72, TOPORS, PSAP, GNPTG,
KIF14, CASP2, TM9SF2, EP400, RBM5, RPLP2, YBX3, UNC93B1, ZNF207, PLRG1, PDE4DIP, NRP1, ZNHIT6, ATP1B3, ZC3H18, DLG3, MITF, G3BP2, SPEN, PPIL2, KANSL2, RAE1, RPL29, MARK2, KNOP1,
SYTL3, ECM1, CEP192, TMEM39B, MRPL9, MTA2, CYB561A3, KIF7, IFI27L1, OSBPL8, SLC52A2, WIPF1, SLX9, PLEKHO1, SLC35F6, FAM3A, ARV1, YIF1A, SBF1, OSGEPL1, YME1L1, TPX2, ANKRD17, CTSL, PLAUR,
SHROOM1, ZMYND11, FUS, SPCS1, POMK, NDRG1, GPATCH1, BUB1B, ATAD2, UBIAD1, LCOR, POGLUT2, DHX38, ZBTB24, STAU1, SRSF3, FKBP15, QTRT2, U2SURP, MRPS30, MKLN1, DNPH1, STK11IP, SRCAP, ZC3H10,
PAG1, PCNT, NOCT, DGLUCY, RAC2, ENG, COX20, KIF23, STPG1, RANBP9, GATAD2A, BPHL, TPCN1, MLLT10, WWP2, FIGNL1, THAP4, VANGL1, NR2C2, CREBBP, ATF6B, CHST10, B3GALNT1, SRBD1, FTL,
LRRC49, CHORDC1, ADGRG1, FAM174A, DYNC1LI1, SPNS1, GALNT10, ISY1, ITPRIP, TUT1, CREB1, OFD1, TMX2, TRIM28, ERF, PRRC2C, ADAM12, AURKA, PLPP4, SMARCA1, PHF23, AKAP11, GDPD3, SLC71A1, AHNAK2,
DDX5, MET, KIFC1, SLC4A2, ESPNL, CCNB1, TYSND1, RNF187, MDFIC, RPL26, FAM111A, CENPO, B2M, TSPAN10, TOE1, LAMP1, ESS2, MT-ND3, FGFR1, UPF2, UHRF1, CCDC86, SRSF1, PTPN2, G3BP1,
MED8, CMTM3, RLIM, N4BP1, LARP4, FOXC2, RYBP, SVIP, DMAP1, IGFBP7, RNF167, UTP4, P3H2, SLC19A1, SH3PXD2A, ZNF598, CPSF4, RAB33B, CHAF1A, NR0B1, PINX1, RCC1L, RRP36, TBL3, STAU2,
SLC38A12, ADPGK, UBE2A, ADCY7, KNL1, BAP1, TBC1D10B, TENT4A, TCTN3, AURKB, ALKBH7, RPL13, PCOLCE, ZNF609, PCLAF, ATP6AP2, TNKS, HMGA1, GOLM1, DERA, ATP2A3, TTF1, TMEM165, PKD2, FRMD5,
APOC3, RAB7A, KCNN1, TNFRSF10B, FAM177A1, CLCC1, KIF20A, KIFC3, SQSTM1, SAFB, PEX19, PTPRG, NBR1, KNSTRN, GNS, ABHD3, ADAMTS1, PLBD2, SDC4, DSEL, LTBP3, PXMP2, KLF16, CHTOP, YTHDC1,
ANKRD39, MIEF1, POLR3D, SYNRG, POM121, THBD, TASOR2, RAB22A, THBS2, HAUS3, KIAA1671, SZRD1, PI4K2A, BRPF1, B4GALT4, ZNF444, DSP, ID1, NPC2, RNF185, SP110, MEST, GJA1, LRWD1, SMARCA4,
RND3, POM121C, CCDC137, MCRS1, GPATCH2L, RAD18, SGCE, RNPS1, DLGAP5, PPP1R10, BUD23, NPTXR, ATAD3A, KCTD13, PRR11, RNASE4, SLC38A7, ZFYVE27, FRG1, ARSB, MFAP1, ZNF142, CENPE, EMG1, MCAM,
ATP6AP1, MLLT1, ALKBH1, NUSAP1, SMARCD1, SRSF5, LARP4B, CHAF1B, CTDNEP1, CEP97, CDKAL1, CLPTM1, VPS18, SELENOH, HIRA, ARHGAP35, TTC8, POLR2I, LDAF1, SLU7, SERINC3, CDC20, WDHD1, MXRA8, DDX6,
BHLHE41, RRP7A, ZFYVE19, CD99L2, MRPL40, UBN2, IRF2BP1, EDF1, DENND4B, NAB2, UBTD1, CSTPP1, MPV17L2, RING1, TNFRSF10C, EIF3G, HMGN5, CD63, DHDDS, RRS1, MGA, TXNL4B, PAF1, NUFIP2, CEP55,
CHPT1, UVRAG, TMEM69, CBARP, PPAN, ATF7, USP36, CERS2, RIF1, BRAT1, PCM1, COL6A3, CLMP, PTP4A2, COIL, WDR33, CCDC92, BAG5, BRMS1, UAP1L1, ZNF512, PDHX, LRCH4, ZNF106, FKBP11,
ALAS1, PKNOX1, CBLL2, DCP1B, GPAM, SLC15A4, C1GALT1C1, FOXP1, SRXN1, CEP89, MRPS18A, VAT1, CWC25, ZFP64, PIBF1, SACK1G, CSGALNACT2, LAMA1, DSG2, NOLC1, JUND, ZNF280D, MFHAS1, PLEKHB2, GNL2,
AUP1, RNASEH1, CDCA7L, ARMCX4, ACOX3, EDIL3, GAR1, HOMER2, PDRG1, BRI3, NCOA2, ZFAND2B, RANBP10, RNF139, DIPK2A, SREK1, SGCB, DNAJA1, GTPBP4, DOLK, SELENON, CCNB2, NACC2, TJP2, TMCO1,
SUZ12, MCOLN1, AFF4, CRIM1, HLA-DRB4, STBD1, GALNT5, IQGAP3, VKORC1L1, CENPM, OSTM1, SRPK1, KIAA0753, SLC6A8, MBD3, ECT2, ZC2HC1A, UBQLN1, TYRO3, ATRN, CIZ1, SDCBP, KANSL1, SSBP2, AFF1,
RBM19, TMEM233, ATF6, KIF22, TCHP, LMO7, NOP53, DHX8, PIMREG, KCTD10, EPC2, CHST14, TNFRSF10A, MAP7D1, NOPCHAP1, LAGE3, TGFBR1, BRD1, NIFK, CSNK1D, ZDHHC23, RACGAP1, SLC12A2, LACC1, HHIPL2,
TOR1B, PCDHGC3, TMPO, WWTR1, L3MBTL2, SLC4A4, RPA2, ENTPD4, SURF6, PHIP, SLAIN2, CHMP6, PRRC2B, CDCA3, PRR12, SMARCC1, NDC1, CDK2, AXL, TAF8, UBE2G2, ZWINT, MOSPD1, KIF18B, WDR74,
PXK, TNRC6B, EML5, TK1, LIN52, RASSF8, CDT1, CDCA2, DNAJC15, MACO1, YRDC, SLITRK5, GRAMD1A, NENF, JAK1, KPNA2, PARP1, CCDC134, MYPN, TOR4A, RHOG, DCLK1, ISCA1, PPAN-P2RY11, CABIN1

Set: PMC8649724-Table 4.xlsx-UP-Gene Names
Study: PMC8649724
